Set: genotoxic
Species: Homo sapiens
Database: Harmonizome dataset Phosphosite Textmining Biological Term Annotations
Set type: biological term
Association: protein-biological term associations by occurrence of biological term in abstracts of publications describing phosphosite on protein
Measurement: association by text-mining

Genes (96):
- JUN (Jun proto-oncogene, AP-1 transcription factor subunit)
- PRKDC (protein kinase, DNA-activated, catalytic subunit)
- EYA3 (EYA transcriptional coactivator and phosphatase 3)
- CDK1 (cyclin dependent kinase 1)
- CCDC6 (coiled-coil domain containing 6)
- CDKN1A (cyclin dependent kinase inhibitor 1A)
- EIF4EBP1 (eukaryotic translation initiation factor 4E binding protein 1)
- FANCM (FA complementation group M)
- SOD2 (superoxide dismutase 2)
- TP53BP1 (tumor protein p53 binding protein 1)
- TAOK1 (TAO kinase 1)
- RPS3 (ribosomal protein S3)
- MUC1 (mucin 1, cell surface associated)
- FBXO31 (F-box protein 31)
- UGT2B7 (UDP glucuronosyltransferase family 2 member B7)
- BRCA2 (BRCA2 DNA repair associated)
- EEF2K (eukaryotic elongation factor 2 kinase)
- VIM (vimentin)
- CHEK1 (checkpoint kinase 1)
- NIBAN1 (niban apoptosis regulator 1)
- PARN (poly(A)-specific ribonuclease)
- SMC1A (structural maintenance of chromosomes 1A)
- RPS6 (ribosomal protein S6)
- H2AX (H2A.X variant histone)
- ATM (ATM serine/threonine kinase)
- RRM2 (ribonucleotide reductase regulatory subunit M2)
- PIK3C2A (phosphatidylinositol-4-phosphate 3-kinase catalytic subunit type 2 alpha)
- KMT2A (lysine methyltransferase 2A)
- RAD17 (RAD17 checkpoint clamp loader component)
- CREB1 (cAMP responsive element binding protein 1)
- H3-3A (H3.3 histone A)
- BCL2L1 (BCL2 like 1)
- ATRIP (ATR interacting protein)
- TP63 (tumor protein p63)
- NBN (nibrin)
- PTEN (phosphatase and tensin homolog)
- RRM2B (ribonucleotide reductase regulatory TP53 inducible subunit M2B)
- CDC25C (cell division cycle 25C)
- TAOK3 (TAO kinase 3)
- YWHAB (tyrosine 3-monooxygenase/tryptophan 5-monooxygenase activation protein beta)
- RPS6KB1 (ribosomal protein S6 kinase B1)
- AATF (apoptosis antagonizing transcription factor)
- TRIM28 (tripartite motif containing 28)
- EGFR (epidermal growth factor receptor)
- MAPK14 (mitogen-activated protein kinase 14)
- CDC25B (cell division cycle 25B)
- IKBKG (inhibitor of nuclear factor kappa B kinase regulatory subunit gamma)
- RPA2 (replication protein A2)
- MYH9 (myosin heavy chain 9)
- YAP1 (Yes1 associated transcriptional regulator)
- TP53 (tumor protein p53)
- PRKCE (protein kinase C epsilon)
- MAPK3 (mitogen-activated protein kinase 3)
- RAD9A (RAD9 checkpoint clamp component A)
- EEF2 (eukaryotic translation elongation factor 2)
- DYRK2 (dual specificity tyrosine phosphorylation regulated kinase 2)
- TDP1 (tyrosyl-DNA phosphodiesterase 1)
- APLF (aprataxin and PNKP like factor)
- MAPK8 (mitogen-activated protein kinase 8)
- BAD (BCL2 associated agonist of cell death)
- CCND1 (cyclin D1)
- MAPK1 (mitogen-activated protein kinase 1)
- CASP9 (caspase 9)
- MAPKAPK2 (MAPK activated protein kinase 2)
- CDC25A (cell division cycle 25A)
- PRKACA (protein kinase cAMP-activated catalytic subunit alpha)
- CHEK2 (checkpoint kinase 2)
- AKT1 (AKT serine/threonine kinase 1)
- NFKBIA (NFKB inhibitor alpha)
- FOXO1 (forkhead box O1)
- CDKN2D (cyclin dependent kinase inhibitor 2D)
- ATR (ATR checkpoint kinase)
- BRCA1 (BRCA1 DNA repair associated)
- SMAD1 (SMAD family member 1)
- MCM2 (minichromosome maintenance complex component 2)
- RAD51 (RAD51 recombinase)
- TWIST1 (twist family bHLH transcription factor 1)
- BARD1 (BRCA1 associated RING domain 1)
- MDM2 (MDM2 proto-oncogene)
- ZNHIT1 (zinc finger HIT-type containing 1)
- ABL1 (ABL proto-oncogene 1, non-receptor tyrosine kinase)
- REV3L (REV3 like, DNA directed polymerase zeta catalytic subunit)
- ATF2 (activating transcription factor 2)
- MET (MET proto-oncogene, receptor tyrosine kinase)
- PLSCR1 (phospholipid scramblase 1)
- GTF2I (general transcription factor IIi)
- ACACA (acetyl-CoA carboxylase alpha)
- MTOR (mechanistic target of rapamycin kinase)
- PRKAA1 (protein kinase AMP-activated catalytic subunit alpha 1)
- CHUK (component of inhibitor of nuclear factor kappa B kinase complex)
- PIDD1 (p53-induced death domain protein 1)
- MAP3K7 (mitogen-activated protein kinase kinase kinase 7)
- RELA (RELA proto-oncogene, NF-kB subunit)
- MYOD1 (myogenic differentiation 1)
- H3C1 (H3 clustered histone 1)
- ING1 (inhibitor of growth family member 1)
